DGIdb Drug Targets 2026
Organism: Homo sapiens
Source: Harmonizome
Sets of proteins targeted by drugs by data aggregation

DACLIZUMAB: IL2RG, IL2RA, IL2RB, IL2
[125I]7-AZIDO-8-IODOKETANSERINE: SLC18A2
LANREOTIDE ACETATE: EDN1, SSTR5, SSTR1, SSTR2, SSTR3
DORZOLAMIDE HYDROCHLORIDE: CA2
GLYCERYLPHOSPHORYLCHOLINE: CHRM5
GSK-923295: CENPE
AZATHIOPRINE SODIUM: PPAT
PHOSPHODIESTERASE INHIBITOR: PCSK1, HSPA4, PLAU, PRL
CARCINOEMBRYONIC ANTIGEN-EXPRESSING MEASLES VIRUS: CEACAM5
PREDNISOLONE SODIUM SUCCINATE: NFE2L2
STING AGONIST 3: STING1
CIMAGLERMIN ALFA: ERBB3, ERBB4, ERBB2
TESMILIFENE HYDROCHLORIDE: FCGR3A
COMPOUND 8 [PMID: 25898023]: ROCK1, ROCK2
COMPOUND 23 [PMID: 35944849]: CTSK
CLINDAMYCIN PALMITATE HYDROCHLORIDE: MRPL36, RPSA
ARIPIPRAZOLE: HTR2A
  A quinolone that has formula C23H27Cl2N3O2. (Chemical Entities of Biological Interest Ontology, CHEBI_31236)
MECASERMIN RINFABATE: IGF1R
RPI-MN: CHRNA4
GNE-4997: ITK
COMPOUND 24 [PMID: 36723914]: PKM
COMPOUND 24 [PMID: 23374867]: GRM5
CP-424,174: NLRP3
OMBITASVIR/PARITAPREVIR/RITONAVIR: IFNL4, IFNL3
COMPOUND 7F [PMID: 29191554]: CMA1
PHA-680632: TP53
COMPOUND 3 [PMID: 31804822]: MAP2K1
SCH 202596: GALR1
WIN 51,708: CHRM4, CHRM2, CHRM3, CHRM1
KAI-1455: PRKCE
